Organism: Rattus norvegicus
Source: miEAA, miRBase Chromosomes precursor

microRNAs (16):
- rno-let-7c-1
- rno-mir-1224
- rno-mir-125b-2
- rno-mir-1306
- rno-mir-130b
- rno-mir-155
- rno-mir-185
- rno-mir-28
- rno-mir-301b
- rno-mir-3588
- rno-mir-568
- rno-mir-6323
- rno-mir-6324
- rno-mir-6325
- rno-mir-802
- rno-mir-99a

microRNA set: Chromosome 11
